SRP-dependent cotranslational protein targeting to membrane
Bos taurus, Gene Ontology annotations

The targeting of proteins to a membrane that occurs during translation and is dependent upon two key components, the signal-recognition particle (SRP) and the SRP receptor. SRP is a cytosolic particle that transiently binds to the endoplasmic reticulum (ER) signal sequence in a nascent protein, to the large ribosomal unit, and to the SRP receptor in the ER membrane.

Identifier: GO:0006614
Synonyms: SRP-dependent cotranslational membrane targeting; SRP-dependent cotranslational protein-membrane targeting
Parent terms: is a cotranslational protein targeting to membrane; is a protein targeting to ER
Child terms with annotated genes: SRP-dependent cotranslational protein targeting to membrane, translocation (7); SRP-dependent cotranslational protein targeting to membrane, signal sequence recognition (34)
Aspect: biological process
Evidence codes: IBA biological aspect of ancestor; IEA electronic annotation

Genes annotated directly (1):
- SRP72 (signal recognition particle 72): involved in, IEA; IBA

Genes annotated directly: involved in, IEA (8):
SEC63 SRP68 SRP54 SRPRA SRP14 SRP19 SRP9 SSR3

Further genes annotated to more specific terms (38):
Bos taurus (cattle) Metazoan signal recognition particle RNA (ENSBTAG00000045781.2), Bos taurus (cattle) Metazoan signal recognition particle RNA (ENSBTAG00000045781.3), Bos taurus (cattle) Metazoan signal recognition particle RNA (ENSBTAG00000045977.2), Bos taurus (cattle) Metazoan signal recognition particle RNA (ENSBTAG00000045977.3), Bos taurus (cattle) Metazoan signal recognition particle RNA (ENSBTAG00000046487.2), Bos taurus (cattle) Metazoan signal recognition particle RNA (ENSBTAG00000046487.3), Bos taurus (cattle) Metazoan signal recognition particle RNA (ENSBTAG00000046622.2), Bos taurus (cattle) Metazoan signal recognition particle RNA (ENSBTAG00000046896.2), Bos taurus (cattle) Metazoan signal recognition particle RNA (ENSBTAG00000046896.3), Bos taurus (cattle) Metazoan signal recognition particle RNA (ENSBTAG00000047006.2), Bos taurus (cattle) Metazoan signal recognition particle RNA (ENSBTAG00000047140.2), Bos taurus (cattle) Metazoan signal recognition particle RNA (ENSBTAG00000047242.2), Bos taurus (cattle) Metazoan signal recognition particle RNA (ENSBTAG00000047359.2), Bos taurus (cattle) Metazoan signal recognition particle RNA (ENSBTAG00000047359.3), Bos taurus (cattle) Metazoan signal recognition particle RNA (ENSBTAG00000047789.2), Bos taurus (cattle) Metazoan signal recognition particle RNA (ENSBTAG00000047947.2, ENSBTAG00000061067.1), Bos taurus (cattle) Metazoan signal recognition particle RNA (ENSBTAG00000048103.2), Bos taurus (cattle) Metazoan signal recognition particle RNA (ENSBTAG00000048103.3), Bos taurus (cattle) Metazoan signal recognition particle RNA (ENSBTAG00000048139.2), Bos taurus (cattle) Metazoan signal recognition particle RNA (ENSBTAG00000048139.3), Bos taurus (cattle) Metazoan signal recognition particle RNA (ENSBTAG00000048346.1), Bos taurus (cattle) Metazoan signal recognition particle RNA (ENSBTAG00000048346.2), Bos taurus (cattle) Metazoan signal recognition particle RNA (ENSBTAG00000049551.1), Bos taurus (cattle) Metazoan signal recognition particle RNA (ENSBTAG00000049551.2), Bos taurus (cattle) Metazoan signal recognition particle RNA (ENSBTAG00000049700.1),
Bos taurus (cattle) Metazoan signal recognition particle RNA (ENSBTAG00000049700.2), Bos taurus (cattle) Metazoan signal recognition particle RNA (ENSBTAG00000057517.1), Bos taurus (cattle) Metazoan signal recognition particle RNA (ENSBTAG00000060715.1), Bos taurus (cattle) Metazoan signal recognition particle RNA (ENSBTAG00000060927.1), Bos taurus (cattle) Metazoan signal recognition particle RNA (ENSBTAG00000065851.1), Bos taurus (cattle) Metazoan signal recognition particle RNA (ENSBTAG00000066315.1), Bos taurus (cattle) Metazoan signal recognition particle RNA (ENSBTAG00000066728.1), RN7SL1, SEC61A1, SEC61A2, TRAM1, TRAM1L1, TRAM2
